# positive regulation of Wnt signaling pathway, planar cell polarity pathway

Organism: Sus scrofa
Source: Gene Ontology annotations
Aspect: biological process
Evidence codes: IBA biological aspect of ancestor; IEA electronic annotation

Any process that activates or increases the frequency, rate or extent of Wnt signaling pathway, planar cell polarity pathway.

Genes annotated directly (3):
- PLEKHA4 (pleckstrin homology domain containing A4): involved in, IBA; IEA
- DAB2 (DAB adaptor protein 2): involved in, IEA
- NKD1 (NKD inhibitor of WNT signaling pathway 1): involved in, IEA

Identifier: GO:2000096
Synonyms: positive regulation of PCP pathway; positive regulation of Wnt receptor signaling pathway, planar cell polarity pathway; positive regulation of Wnt receptor signalling pathway, planar cell polarity pathway; positive regulation of Wnt-activated signaling pathway, planar cell polarity pathway
Parent terms: is a positive regulation of non-canonical Wnt signaling pathway; is a regulation of Wnt signaling pathway, planar cell polarity pathway
Regulates: positively regulates Wnt signaling pathway, planar cell polarity pathway
